limb development (GO:0060173)
Rattus norvegicus, miEAA, GO Annotations indirect mature

microRNAs (3):
- rno-miR-200a-3p
- rno-miR-494-3p
- rno-miR-99a-5p
